# myopathy, tubular aggregate, 2

Organism: Homo sapiens
Source: GenCC gene-disease validity submissions

Genes (1):
- ORAI1 (ORAI calcium release-activated calcium modulator 1): strong (autosomal dominant, Labcorp Genetics (formerly Invitae)) PMID:15452313 PMID:24591628

Identifier: MONDO:0014383
